microRNA set: MIR1887
Organism: Arabidopsis thaliana
Source: miEAA, miRBase Family precursor

microRNAs (1):
- ath-MIR1887
